Organism: Xenopus tropicalis
Source: Gene Ontology annotations
Aspect: biological process
Evidence codes: IBA biological aspect of ancestor; IEA electronic annotation

Genes annotated directly (2):
- jag1 (jagged 1): acts upstream of or within, IEA
- myo6 (myosin VI): involved in, IBA

Further genes annotated to more specific terms (3):
pdzd7, ush1c, whrn

GO term: inner ear auditory receptor cell differentiation
The process in which a relatively unspecialized inner cell acquires specialized features of an auditory hair cell.
Identifier: GO:0042491
Synonyms: auditory hair cell differentiation
Parent terms: is a hair cell differentiation; is a inner ear receptor cell differentiation
Child terms with annotated genes: auditory receptor cell development (3)
